Bcl11a (BCL11 transcription factor A)
Mus musculus, TFLink, small- and large-scale evidence

Targets (5):
- Actb (actin, beta)
- Eomes (eomesodermin)
- Frzb (frizzled-related protein)
- Gata6 (GATA binding protein 6)
- Hoxa11 (homeobox A11)
